Organism: Homo sapiens
Source: Harmonizome
Sets of proteins targeted by drugs by data aggregation

RESORCINOL MONOACETATE: CYP3A4
TRAMIPROSATE: APP
DIAZOXIDE CHOLINE: ABCC8
DIDECYLDIMETHYLAMMONIUM CHLORIDE: AR
AZD-3839: BACE1
DDO-3055: EGLN1
PSB1115: ADORA2B, ADORA1, ADORA3, HSD17B10, CYP2D6
DICHLOROXYLENOL: AR
CCT241533: CHEK2, CHEK1
SNAP5089: ADRA1D, ADRA1A
ICI-89406: ADRB1
FASUDIL HYDROCHLORIDE: HTT, ATAD5, KDM4A
XL281: ARAF, RAF1, BRAF
TETRAMETHRIN: AR
  A phthalimide insecticide that has formula C19H25NO4. (Chemical Entities of Biological Interest Ontology, CHEBI_39397)
EPITIOSTANOL: AR
DIBENAMINE: ADRA1D
VALPROATE SODIUM: ALDH5A1
ALMOTRIPTAN MALATE: HTR1F, HTR1D, HTR1B
ALCLOMETASONE DIPROPIONATE: NR3C1, AR
  A prednisolone compound having an alpha-chloro substituent at the 7-position, an alpha-methyl substituent at the 16-position and O-propanoyl groups at the 17- and 21-positions. (Chemical Entities of Biological Interest Ontology, CHEBI_31184)
FENAMIDONE: NFE2L2, AR
CICLOPIROX OLAMINE: HSP90AA1, KDM4E, BAZ2B, IDH1, AR
GS-9256: SLC22A7, SLC22A6, ABCB11, KRAS
CP-10: CDK6, CDK4
HYDRAZOBENZENE: ALDH1A1
SODIUM PYRUVATE: ROS1
TAK-070: BACE1
BMS-986224: APLNR
PIDNARULEX: BRCA2, BRCA1
FAM150B: LTK, ALK
BEMPEDOIC ACID: ACLY

Collection: DGIdb Drug Targets 2026
